# HOXB13 (homeobox B13)

Organism: Homo sapiens
Source: ChEA3 tissue library, circulatory
Content: genes co-expressed with the factor in samples of this tissue

Co-expressed genes (300):
NDP, SRRM4, MUC5B, PDP2, CFAP70, GOLGA6L2, BLK, RP11-505K1.1, RP11-578F21.4, TNR, BORCS8, POU2AF1, ADGRF2P, SEPTIN7P2, IGSF9, RP11-368M16.7, AC115115.4, ZNF19, MC2R, GRM2, MUC7, KRT26, AC114783.1, KCNJ6, RP11-404K5.2,
CTNNA2, TMEM78, SALL4P2, C9orf152, IGKV6-21, WDR87, RP11-321E2.2, IGLV6-57, HLA-V, PPM1E, CCER1, SBK1, GABRA2, RBM47, RP11-361M4.1, TNFRSF13B, GABRA3, GABRA1, MROH7, ZNF585B, RP11-844G16.1, TARM1, HMGN1P8, PIPSL, AC013439.4,
IGKV2-29, TRIM15, NUPR1, PPIAL4G, IGKV1-5, TRIM71, IFT81, GOLGA2P9, IGKV1-33, IGHD, OR12D1, ADAP1, SLC5A12, HLA-F, BTBD19, AC079248.1, AC000095.12, FAM9A, SMG1P7, AC004019.10, IGHJ6, GPC2, RP11-249L12.1, RP11-814E24.1, RP11-928F19.3,
IGKV2D-28, CH17-224D4.1, CST8, ACE3P, RP11-436M15.1, CD300E, GOLGA6L22, PTPRZ1, LINGO3, TOX3, GOT2P1, RP13-347D8.7, DMRTC1B, DMRTC1, DUX4L18, MUC2, MUC6, PPP1R26P3, GPRC5A, ARRDC5, AL121578.7, IGKV2D-24, PDX1, CFAP65, MYLK3,
FGA, RP11-737O24.3, RP11-1264N5.1, PNPT1P2, DUX4L25, SPATA31E2P, IGKJ5, SPRR3, OR4A6P, TRBV3-1, CTD-3187F8.6, CT476828.20, HSPE1P26, RP11-432M8.5, RP5-945F2.1, OR5BR1P, GHC-1077H7.2, USP17L9P, VN1R53P, RP11-93H10.1, OR52E7P, IGHV3-25, OR2H1, OR2W1, POU5F1P7,
RP11-468N14.11, TRBV5-7, HMGB3P20, ALB, CH17-212P11.5, AC245015.1, NOS2P4, KCNK6, FAM30C, RP1-292L20.2, SAGE2P, CYP4F9P, HAUS8P1, OR11J2P, RP1-197J16.2, RP11-529A4.16, RP13-24G8.2, SYF2P1, VN1R104P, DUX4L19, TRAJ45, MTND2P11, RP11-170L3.6, HMGB1P17, IGHV1-24,
OR6N2, REG3A, RP11-501H19.2, RP11-775J23.2, FAM90A10, TRBV7-4, MTND6P10, ATP5PBP4, CTD-2351A8.1, IGHV3-57, KRTAP5-6, MTND4LP20, PRAMEF15, PRAMEF26, RP11-363G10.3, RP13-644M16.4, UBQLN1P1, PRPS1P1, PEX12P1, TXNL1P1, OR5I1, OR4K6P, CYP11B1, LRRK1, RP5-1050K3.3,
KRTAP13-4, PCYT1B, SPDYE10, MAGEB18, RP11-529O20.2, IGKV2-30, DDI1, IGHV3-53, TNRC18P3, SIX6, OR6C65, CRNN, SLC12A5, RP11-188P8.3, RP3-428A13.1, NANOGP10, IGHJ3P, ANTXRLP1, TRAV38-1, AC009961.5, AC009237.13, AC009237.5, AC130464.1, AC151960.1, IGKV3D-25,
NR1H5P, OR14C36, OR2U1P, OR51H2P, PDCL2P1, RP11-323C15.1, RP11-432M8.20, RP11-529A4.9, OR6C66P, PNMA5, LARP1BP3, MUC5AC, ONECUT1, RP11-633G11.1, IGKV1D-12, ALPK1, GAD2, MS4A1, CSTPP1, TRAJ12, AC144838.2, AC069513.1, CR2, RP5-1174J21.2, LST1,
POU3F4, GABRP, RP11-598D12.5, AC067945.3, TMCO5B, MTND1P26, IGHV3-15, CACNA1F, BANK1, FCN1, IGHV3-73, PGAM4P2, CCDC182, AE000660.4, RP11-848G14.5, AL590235.1, VN1R32P, USP17L22, TRGJP1, PRR21, TMPRSS4, CD19, DCANP1, MTCYBP11, NMNAT1P3,
E2F4P1, IGHG1, PRKCB, PRR9, RP11-163O19.16, IGKV3-15, RP11-405F3.2, REG1A, CH17-60O17.5, C12orf42, IGKJ4, CNNM1, SAGE4P, MLECP1, DLGAP3, CSH1, CSMD1, RPL31P54, LSAMP, RP11-647P12.2, GOLGA6D, TRAJ38, PLA2G2F, PRAMEF5, CES3,
PCSK5, HNRNPA1P54, AC009784.4, RNF113B, TRBV19, AC137527.2, CH17-60O17.7, KIR2DL4, TNRC18P2, FRG2IP, TRAJ39, RPL21P123, KRTAP24-1, ZNF965P, TTBK1, IGHV3-74, REG1B, C3orf22, TRAJ19, SLC22A8, APOBR, RP11-496I2.7, UBQLN4P2, HRG, NPAP1P6
